Organism: Danio rerio
Source: FishEnrichr library GO Biological Process 2018
Set type: genes annotated to a Gene Ontology biological process

Genes (18):
- cdc42 (cell division cycle 42)
- irx4a (iroquois homeobox 4a)
- cerkl (CERK like autophagy regulator)
- exoc5 (exocyst complex component 5)
- apc (APC regulator of WNT signaling pathway)
- rp1
- rp1l1b (rp1 like 1b)
- gdf6a (growth differentiation factor 6a)
- slbp (stem-loop histone mRNA binding protein)
- atxn7 (ataxin 7)
- tbx2b (T-box transcription factor 2b)
- kif3b (kinesin family member 3B)
- rp2 (RP2 activator of ARL3 GTPase)
- bco1 (beta-carotene oxygenase 1)
- agtpbp1 (ATP/GTP binding carboxypeptidase 1)
- dctn2 (dynactin subunit 2)
- rp1l1a (rp1 like 1a)
- rdh5 (retinol dehydrogenase 5 (11-cis/9-cis))

Set: photoreceptor cell differentiation (GO:0046530)
